Organism: Homo sapiens
Source: miEAA, NPInter mature

microRNAs (1):
- hsa-miR-125a-3p

microRNA set: Lin28B
